annular pancreas
Danio rerio, Alliance of Genome Resources disease annotations

A pancreas disease characterized by autosomal dominant inheritance of the annular pancreas (head of the pancreas forming a ring around the second portion of the duodenum) and duodenal stenosis.

Identifier: DOID:0060850
Parent terms: is a pancreas disease
Evidence codes: IEA electronic annotation

Associated genes (3):
- gdf3 (growth differentiation factor 3): implicated via orthology, IEA based on Gdf1 (Mmu)
- ihha (Indian hedgehog signaling molecule a): implicated via orthology, IEA based on Ihh (Mmu)
- ihhb (Indian hedgehog signaling molecule b): implicated via orthology, IEA based on Ihh (Mmu)
